Organism: Homo sapiens
Source: miEAA, NPInter precursor

microRNAs (1):
- hsa-mir-320a

microRNA set: CTNNAL1
